GO term: negative regulation of protein polyubiquitination
Species: Canis lupus familiaris
Database: Gene Ontology annotations
Description: Any process that stops, prevents or reduces the frequency, rate or extent of protein polyubiquitination.
Identifier: GO:1902915
Synonyms: down regulation of protein polyubiquitination; down regulation of protein polyubiquitinylation; down regulation of protein polyubiquitylation; down-regulation of protein polyubiquitination; down-regulation of protein polyubiquitinylation; down-regulation of protein polyubiquitylation
Parent terms: is a negative regulation of protein ubiquitination; is a regulation of protein polyubiquitination
Regulates: negatively regulates protein polyubiquitination
Child terms with annotated genes: negative regulation of protein K48-linked ubiquitination (1); negative regulation of protein K63-linked ubiquitination (2)
Aspect: biological process
Evidence codes: IEA electronic annotation

Genes annotated directly (2):
- STK33 (serine/threonine kinase 33): involved in, IEA
- TTC36 (tetratricopeptide repeat domain 36): involved in, IEA

Further genes annotated to more specific terms (3):
TRIM44 PLAA GPS2
